# glycosylceramide flippase activity

Organism: Xenopus laevis
Source: Gene Ontology annotations
Aspect: molecular function
Evidence codes: IEA electronic annotation

Catalysis of the movement of glycosylceramide from the exoplasmic to the cytosolic leaflet of a membrane, using energy from the hydrolysis of ATP. Glycosylceramides are ceramides containing a functional group derived from a sugar.

Genes annotated directly (1):
- atp10b.L (ATPase, class V, type 10B L homeolog): enables, IEA

Identifier: GO:0140351
Synonyms: glycoceramide flippase activity; glycosylceramide flippase activity (exoplasmic to cytosolic leaflet)
Parent terms: is a sphingolipid intramembrane carrier activity; is a flippase activity
